NCKIPSD (Homo sapiens): relations recorded in MSigDB transcription factor motif sets

NCKIPSD has its expression controlled by AR; MYOD1; SP1; TAL1; TCF3; TCF4.